ATG7
Homo sapiens, miEAA, miRTarBase mature

microRNAs (29):
hsa-miR-106a-5p hsa-miR-1266-5p hsa-miR-154-5p hsa-miR-210-3p hsa-miR-3127-5p hsa-miR-320c hsa-miR-34a-5p hsa-miR-375-3p hsa-miR-3918 hsa-miR-3922-5p hsa-miR-4518 hsa-miR-451b hsa-miR-4640-3p hsa-miR-4640-5p hsa-miR-4685-5p hsa-miR-4687-5p hsa-miR-4708-3p hsa-miR-4726-5p hsa-miR-4733-3p hsa-miR-4753-5p hsa-miR-6749-3p hsa-miR-6753-5p hsa-miR-6783-5p hsa-miR-6802-3p hsa-miR-6826-5p
hsa-miR-6837-5p hsa-miR-6879-3p hsa-miR-6895-5p hsa-miR-96-5p
